Organism: Homo sapiens
Source: Harmonizome
Protein-protein interactions from low-throughput or high-throughput studies aggregated by Pathway Commons from the following databases: Reactome, NCI Pathways, PhosphoSite, HumanCyc, HPRD, PANTHER, DIP, BioGRID, IntAct, BIND, Transfac, MiRTarBase, Drugbank, Recon X, Comparative Toxicogenomics Database, and KEGG

ZSCAN20: BAG3, SCAND1, UBC
  zinc finger and SCAN domain containing 20.  (NCBI Entrez Gene Database, 7579)
FAM160B1: ELAVL1, PARP2, UBC
  family with sequence similarity 160, member B1.  (NCBI Entrez Gene Database, 57700)
LMTK3: PPP1CA, ZBTB16
  lemur tyrosine kinase 3.  (NCBI Entrez Gene Database, 114783)
DDX60L: UBC
  DEAD (Asp-Glu-Ala-Asp) box polypeptide 60-like.  (NCBI Entrez Gene Database, 91351)
AAED1: ELAVL1
  AhpC/TSA antioxidant enzyme domain containing 1.  (NCBI Entrez Gene Database, 195827)
IFI27L2: HNF4A
  interferon, alpha-inducible protein 27-like 2.  (NCBI Entrez Gene Database, 83982)
ZNF816: UBC
  zinc finger protein 816.  (NCBI Entrez Gene Database, 125893)
ETNK2: HNF4A, MDFI, NOL3, UBE2A
  ethanolamine kinase 2. The protein encoded by this gene is a member of choline/ethanolamine kinase family which catalyzes the first step of phosphatidylethanolamine (PtdEtn) biosynthesis via the cytidine diphosphate (CDP) ethanolamine pathway. Alternative splicing results in multiple transcript variants. [provided by RefSeq, Jul 2014] (NCBI Entrez Gene Database, 55224)
ERICH1: NRF1, SUMO2, UBC
  glutamate-rich 1.  (NCBI Entrez Gene Database, 157697)
RHOXF1: NPAS2, VTN
  Rhox homeobox family, member 1. This gene is a member of the PEPP subfamily of paired-like homoebox genes. The gene may be regulated by androgens and epigenetic mechanisms. The encoded nuclear protein is likely a transcription factor that may play a role in human reproduction. [provided by RefSeq, Dec 2012] (NCBI Entrez Gene Database, 158800)
ZKSCAN4: TERF2
  zinc finger with KRAB and SCAN domains 4.  (NCBI Entrez Gene Database, 387032)
NRDE2: EED, RNPS1, UBC
  NRDE-2, necessary for RNA interference, domain containing.  (NCBI Entrez Gene Database, 55051)
NSUN6: ELAVL1, UBC
  NOP2/Sun domain family, member 6.  (NCBI Entrez Gene Database, 221078)
RAB1C: GRB2
  RAB1C, member RAS oncogene family pseudogene.  (NCBI Entrez Gene Database, 441400)
GJA3: CAV1, GJA1, MIP, PRKCG, TJP1, UBC
  gap junction protein, alpha 3, 46kDa. The protein encoded by this gene is a connexin and is a component of lens fiber gap junctions. Defects in this gene are a cause of zonular pulverulent cataract type 3 (CZP3). [provided by RefSeq, Jan 2010] (NCBI Entrez Gene Database, 2700)
LAG3: CD3E, CEBPZ, CPAP
  lymphocyte-activation gene 3. Lymphocyte-activation protein 3 belongs to Ig superfamily and contains 4 extracellular Ig-like domains. The LAG3 gene contains 8 exons. The sequence data, exon/intron organization, and chromosomal localization all indicate a close relationship of LAG3 to CD4. [provided by RefSeq, Jul 2008] (NCBI Entrez Gene Database, 3902)
SLC37A1: SHBG
  solute carrier family 37 (glucose-6-phosphate transporter), member 1. SLC37A1, a member of the sugar-phosphate transport family, transports glycerol-3-phosphate (G3P) between cellular compartments for its utilization in several compartment-specific biochemical pathways.[supplied by OMIM, Jul 2004] (NCBI Entrez Gene Database, 54020)
RUNDC1: UBC, UBD
  RUN domain containing 1.  (NCBI Entrez Gene Database, 146923)
ZNF385A: CEP57, TP53, UBB
  zinc finger protein 385A. Zinc finger proteins, such as ZNF385A, are regulatory proteins that act as transcription factors, bind single- or double-stranded RNA, or interact with other proteins (Sharma et al., 2004 [PubMed 15527981]).[supplied by OMIM, Oct 2008] (NCBI Entrez Gene Database, 25946)
CPN2: CPN1, CUL1, CUL3
  carboxypeptidase N, polypeptide 2.  (NCBI Entrez Gene Database, 1370)
KLF15: HNF4A, KAT2B, PRKAB2, SNX13, SUV39H1, TCF21
  Kruppel-like factor 15.  (NCBI Entrez Gene Database, 28999)
ZSCAN29: UBC
  zinc finger and SCAN domain containing 29.  (NCBI Entrez Gene Database, 146050)
TCTEX1D4: ACVR2A, ENG, PPP1CA, PPP1CC, TGFBR2, TGFBR3
  Tctex1 domain containing 4.  (NCBI Entrez Gene Database, 343521)
ZCWPW1: NRF1
  zinc finger, CW type with PWWP domain 1.  (NCBI Entrez Gene Database, 55063)
UGT2A3: HNF1A, HNF4A, ONECUT1
  UDP glucuronosyltransferase 2 family, polypeptide A3.  (NCBI Entrez Gene Database, 79799)
MYT1L: CDC5L, DISC1, NR4A1, PCBD1, TNIK
  myelin transcription factor 1-like.  (NCBI Entrez Gene Database, 23040)
GOLGA8K: UBC
  golgin A8 family, member K.  (NCBI Entrez Gene Database, 653125)
GOLGA8H: UBC
  golgin A8 family, member H.  (NCBI Entrez Gene Database, 728498)
RAB4B: HNF4A, MAX, RAB7A, RABAC1, UBC
  RAB4B, member RAS oncogene family. RAB proteins, such as RAB4B, are members of the RAS superfamily of small GTPases that are involved in vesicular trafficking (He et al., 2002 [PubMed 12450215]).[supplied by OMIM, Aug 2009] (NCBI Entrez Gene Database, 53916)
KLHL10: HSP90AA1, HSP90AB1, NUDCD3
  kelch-like family member 10.  (NCBI Entrez Gene Database, 317719)

Collection: Pathway Commons Protein-Protein Interactions
